Organism: Homo sapiens
Source: Enrichr library Rare Diseases AutoRIF ARCHS4 Predictions
Set type: genes associated with a disease
Resource: https://amp.pharm.mssm.edu/geneshot/

Genes (200):
SSC5D, SBF1, LASP1, ZNF469, FKBP10, DMP1, TMEM214, CIC, ANGPTL2, LOXL1, INF2, NBL1, CDKN2B, NCOR2, GAS6, VASN, LRP1, XPNPEP2, SERINC2, EMILIN1, SDF4, SELENON, PLXNB2, PTPN23, MYL9,
ATN1, ITGB5, SLC10A2, LAMB1, DAB2IP, SKI, LRP5, EFEMP2, POFUT2, ABL1, SLC5A1, RUSF1, EVC, CNOT12, AKT1, TNRC18, CCN2, TAGLN, MXRA8, PTK7, LTBP3, KIRREL1, COL10A1, SOST, ANKRD52,
ANGPTL7, ATRN, SLC12A4, LRRC15, BCL9L, CD151, PLCB3, GNA11, KLF5, MYO1A, HTRA1, RP11-958N24.1, DAG1, MAP3K6, ERF, CDC42BPB, SORBS3, OSMR, NID1, LIMA1, FN1, LAMB2, CDC42EP1, SI, SCAF1,
COL5A1, TBC1D2B, SLC39A7, PPARD, SLC9A1, ENPEP, TBC1D9B, SFRP4, CHPF, MAP4, FBN1, PLOD1, TMIGD1, LTBP2, BGN, MPRIP, CHAD, KIF1C, SCARF2, COL6A1, MINK1, RCN3, PIEZO1, COL6A3, PCOLCE,
RRBP1, ADAMTS2, CCDC80, MYO1D, DPP4, OMD, NFE2L1, TMEM63B, CAPNS1, BMP1, SEC16A, ZDHHC5, BCAR1, MRC2, NDST1, CXCL14, MEPE, CTSK, COL12A1, CHPF2, MOGS, JUP, DVL3, P4HB, CD248,
TPM4, CPO, TMBIM1, RAB11FIP5, PHEX, SASH1, GPC1, SEC61A1, CREB3L1, ARHGEF17, CDHR2, INPPL1, ACE2, TMTC1, NUMA1, COL5A2, UPF1, PARVA, EHD2, GPR107, PKP3, APP, CYBRD1, CKAP4, ST14,
IGFBP7, PRRX1, LMO7, LTBP1, MYH9, NIBAN2, ACE, LOXL2, ADCY6, FSTL1, GANAB, LAMC1, INTS1, EPS8L2, COL3A1, ARHGAP35, SLC6A19, MXRA5, TIMP2, MOGAT2, PDGFRB, CEP170B, CTNND1, IBSP, MYOF,
SURF4, COL6A2, HDLBP, MGAT4B, ANPEP, TAOK2, ACTN1, MYO1C, SERPINH1, ZSWIM8, NUCB1, COL16A1, ACTN4, SNX33, ADGRA2, MMP14, ANKH, LRP10, GBF1, ZC3H7B, AEBP1, CD81, ERGIC1, CAST, SH3PXD2A

Set: Dentin dysplasia type 1
